Gene list: PMC9578211-40164 2022 328 MOESM1 ESM.docx-1-ABL1 ABL1
Species: Homo sapiens
Database: Enrichr library Rummagene kinases
Study: PMC9578211
Set type: gene sets mined from supplementary tables of open-access papers
Resource: https://rummagene.com/

Genes (13):
- BCOR (BCL6 corepressor)
- CCND1 (cyclin D1)
- CEBPA (CCAAT enhancer binding protein alpha)
- DIS3 (DIS3 exosome endoribonuclease and 3'-5' exoribonuclease)
- IDH1 (isocitrate dehydrogenase (NADP(+)) 1)
- KLF2 (KLF transcription factor 2)
- PHF6 (PHD finger protein 6)
- RAD21 (RAD21 cohesin complex component)
- SH2B3 (SH2B adaptor protein 3)
- TAL1 (TAL bHLH transcription factor 1, erythroid differentiation factor)
- TENT5C (terminal nucleotidyltransferase 5C)
- USP7 (ubiquitin specific peptidase 7)
- ZNF384 (zinc finger protein 384)
